GO term: dolichyl diphosphate biosynthetic process
Species: Sus scrofa
Database: Gene Ontology annotations
Description: The chemical reactions and pathways resulting in the formation of dolichyl diphosphate, a diphosphorylated dolichol derivative.
Identifier: GO:0006489
Synonyms: dolichyl diphosphate anabolism; dolichyl diphosphate biosynthesis; dolichyl diphosphate formation; dolichyl diphosphate synthesis
Parent terms: is a phospholipid biosynthetic process; part of dolichol-linked oligosaccharide biosynthetic process
Aspect: biological process
Evidence codes: IEA electronic annotation

Genes annotated directly (2):
- DHDDS (dehydrodolichyl diphosphate synthase subunit): involved in, IEA
- NUS1 (NUS1 dehydrodolichyl diphosphate synthase subunit): involved in, IEA
